# adenylylsulfate kinase activity

Organism: Candidozyma auris
Source: Gene Ontology annotations
Aspect: molecular function
Evidence codes: IEA electronic annotation

Catalysis of the reaction: adenosine 5'-phosphosulfate + ATP = 3'-phosphoadenylyl sulfate + ADP + H+.

Genes annotated directly (1):
- CJI97_003066: enables, IEA

Identifier: GO:0004020
Synonyms: adenosine-5'-phosphosulfate 3'-phosphotransferase activity; adenosine-5'-phosphosulphate 3'-phosphotransferase activity; adenylyl-sulfate kinase activity; adenylyl-sulphate kinase activity
Parent terms: is a kinase activity; is a phosphotransferase activity, alcohol group as acceptor
